# brain specific

Organism: Homo sapiens
Source: miEAA, isomiRdb Tissue specific mature

microRNAs (17):
hsa-miR-12116, hsa-miR-330-5p, hsa-miR-1296-5p, hsa-miR-1825, hsa-miR-181c-3p, hsa-miR-338-3p, hsa-miR-9-3p, hsa-miR-628-5p, hsa-miR-129-2-3p, hsa-miR-139-5p, hsa-miR-219a-2-3p, hsa-miR-338-5p, hsa-miR-487b-3p, hsa-miR-181a-3p, hsa-miR-4281, hsa-miR-132-3p, hsa-miR-219a-5p
